Gene set: H2AFZ keratinocyte hg19
Species: Homo sapiens
Database: Enrichr library ENCODE Histone Modifications 2015
Set type: genes marked by a histone modification in a cell type, from ChIP-seq
Resource: http://genome.ucsc.edu/ENCODE/downloads.html

Genes (1998):
CSK, OTUD4, SNX32, UGDH, SHKBP1, NFXL1, TMEM131, IMPDH2, RAB13, CLXN, ACAD11, RASL11B, PSMB6, CHCHD10, JCAD, TANGO2, ATPAF1, MED16, TRPC4AP, MICOS10, SPRR2D, LOC100499227, TMEM35A, MUL1, MTG2,
TMEM144, STK11IP, UBQLN1, TSC2, MLF1, IL24, DPY19L2P2, H4C11, ZSCAN23, TTPAL, IK, MDH1B, FAM227B, ITFG2, WIPI1, MYO9A, SH3GL2, TUBG2, PXT1, TMEM248, QTGAL, NEURL3, NKAPD1, KLHDC9, EFCAB10,
RSPH4A, RASD1, MCM8, GADD45GIP1, AMZ2P1, FBXO28, GRK4, SNRPB, LARP1B, USE1, TEN1, MPHOSPH8, SDR39U1, SLC25A44, ZNF142, MIA2, TRIM4, PTPN18, RAD51AP2, MPP3, IFIH1, GBP4, ZNF701, ZMYND12, NIPA2,
ZNF420, GNB2, C15orf40, ERI1, MBTPS2, TMUB2, UQCC1, H2BC18, SORL1, ZNF833P, ZNF468, SHH, LOC100128164, CD2AP, LOC144486, RPP38, RPL32P3, SS18L2, CYB5R5, TAF1A, VCF2, RECQL4, TRAPPC2, EIF3J, PDIA3,
DHFR, CREBZF, MIR9-2, DPH7, GNL2, MLNR, NARS1, YWHAZ, THAP7, C1orf74, COX10, ZNF780B, TMEM147, LOC100506844, LOC339803, MIR676, AIP, PACSIN2, STARD8, LOC100506895, LPAR5, TCIRG1, PMS2P4, PAXBP1, TMEM130,
BBS7, CCL20, UTP14A, CLRN1-AS1, XRN2, BCL2A1, FREM2, SPICE1, EXTL1, CLCN5, WBP2, THOC7, APAF1, GMCL1, GGPS1, ETS1, APPL1, ERN1, ANO5, DHRS3, MRPL12, PICK1, DENND11, CTSF, NOD1,
KAZN, FAM81A, APBB3, TGFB1I1, KIFAP3, RLF, TCTN1, YIPF3, ZNF229, PRKRIP1, L1TD1, LAD1, SGSM1, ERC2, CWF19L1, CFAP44, RTL8A, TMCC2, SMDT1, SLC38A1, SPINK2, CYFIP1, TBC1D31, LOC400657, LINC00313,
FA2H, TOR1AIP1, VNN1, FASTKD4, BORCS8-MEF2B, ALKBH1, GOLPH3, LOC100506368, SDHAF4, SDE2, DPY19L3, ELMOD1, PDP2, DNMT3B, SLC18A1, CATSPERT, PPP1R3G, SUOX, PDCD11, AP4E1, LUZP2, TMEM91, SPAG5-AS1, MED1, WDR27,
ARMH4, XAF1, ZSCAN30, PPM1J, IFITM1, UBL4A, ING4, YIPF5, NAT14, CHEK2P2, ARHGEF39, C1GALT1, IGF1R, ZDHHC4, NUP188, CFAP57, CLNS1A, SNHG15, SLC29A2, ZC3H18, PILRB, SAP30BP, TSLIG3A, MYO5C, CHAC2,
ATP6V1G1, TCEANC, ASAH1, IRX3, AK9, PMPCA, YIPF4, SMAGP, JADE2, NMNAT3, TUT1, TIRAP, CES4A, ZNF334, PCDHGC5, AP5M1, PLAUR, FAM120B, SNHG20, MEX3B, VPS4A, CPNE8, LOC286002, RBM19, SLC25A1,
BLVRB, CNOT11, KDM2A, SLC26A6, TRIM33, NKAPL, FGF7, MMP19, PER3, MIR125B2, ZBTB40, TCP11L2, KRT18, LIPT1, SLC25A40, MCM5, BEND6, AP3B2, ECM2, PFDN5, PABIR2, ZNF213, JAK2, SLC71A3P, TOPBP1,
MAPT, HSP90AA1, ACSM3, GFPT1, LOC100630923, SSMEM1, NKTR, HTR3E, EFCAB6, PARD3B, COMMD10, EIF4E2, PHOSPHO2, TSLIG3B, MAP4K5, TTLL4, IPO11, HSPA9, FRG1BP, E4F1, HINT2, CLEC1A, GDI2, DUSP29, MIR4703,
SRRT, HYOU1, LINC01558, ETNPPL, GPX2, FAM124A, NUMBL, MLXIP, ZNF823, ZBED3, LOC338651, TRIP12, MMAA, ZNF76, EIF2S2, TP53INP2, CDR2, PFKL, TPRA1, SPC25, SNTB1, RWDD4, ZBED8L, MIR876, ZNF557,
ANKRD16, LOC100132352, LOC284751, TRIP13, ZNF182, SPDYA, ABCA8, SEC24D, LPCAT3, DICER1, LOC100133091, ATOSB, TIGD4, SLC12A8, CRACDL, EMC6, NCK1, LY6S-AS1, GOLGA7, SPNS1, PTDSS1, TFEC, ANKRD42, NAA40, C1R,
LYPLA2, SH3BGRL3, ERICH6B, RRN3, ZNF687, TADA1, CCDC149, SLC66A1, NARS2, MSL3B, TRAPPC13, FAU, PRPSAP2, GINS2, WBP2NL, RARS1, IFNG, BOD1, FAM234B, COXFA4L3, GEM, PHOSPHO2-KLHL23, DMAC2, PLAG1, MX2,
TTC38, CCDC134, POGLUT1, MIR425, NEK1, ZNF26, CDK12, SPMIP4, FOXN2, PPP5C, ZNF514, ZNF658, ZNF670, PRKCSH, GON7, CXCL1, DHODH, NUDCD3, TSNARE1, PKDREJ, CCT2, EGLN3, ZNF227, USP43, RFPL3,
PON2, SLAIN1, RHOT1, POLR1A, ACY3, KIF20B, SYNDIG1, B4GALT1, OTUD1, LOC100132526, ZNF783, ADRA1B, SUMF2, TEP1, DCTN4, ZNF212, TRPC3, ATG101, PSMG1, YY1, MIMS1, DERA, DIAPH3, HEXA-AS1, H2AC14,
LOC283922, ORMDL3, DRC1, RBM14, UBE2Z, DCLRE1A, ATG9A, LOC100507250, DAB1, RNASEH1, OSTC, PLA2G1B, CD300A, DSN1, IMPA1, CFAP68, COG8, MPST, UBE2D3, OASL, LRRC27, SIRT5, ZNF121, LOC728743, HDHD2,
C1orf159, RNF212, RAB28, HS1BP3, HTR1E, PURA, PCDHGB2, NR4A3, RBM14-RBM4, BAG5, SLC7A6OS, SKIC8, CYBC1, ROCK1, PEX11A, FER1L5, KIF6, RAET1G, GABPB1, RPS10-NUDT3, FAM186A, CCDC180, HSBP1, SPA17, NME6,
TRMT11, MIR4523, GALNT15, THAP6, ZNF436-AS1, ZCCHC12, LOC401431, SHFL, ARSK, RANBP6, FAM216A, LOC100507266, SH3D19, BMS1P4, ATP7A, EMC10, ARL2BP, XPO4, MRPL24, DPY19L4, LRATD2, POLDIP3, SYS1-DBNDD2, AP1M1, MAGEH1,
STX10, SDSL, LOC285629, CAPN7, SNHG11, TM9SF1, RNASEH1-DT, TMEM169, MTOR, UNK, ZSCAN9, FRY, SPECC1, MLLT10P1, CIRSR, DCUN1D2, MRPL41, TMEM212, PBRM1, ATG7, SPINDOC, PIGP, SYNJ2, SYDE2, NWD1,
MRPS24, COX19, ALG12, AVL9, SYT2, DAPK3, ANKRD63, SOWAHB, ZNF140, LOC375190, CRACR2A, CTNND1, BTN2A1, EXOC4, SLIT3, CEP70, NFX1, RETSAT, ADAM28, PCDHGA9, MIR1276, THEM4, SLC14A2, E2F7, AIDA,
PANX1, CFAP221, MZT1, ZMYM4, TMEM230, NAP1L1, LOC100130451, KRT8, ABHD14B, POLK, C7, CCNB1IP1, MRPL16, NOL10, GLE1, HAX1, CHKB-CPT1B, NFKB1, CALML5, ORC3, PLXNB1, CYRIA, KDM1A, ITM2C, ZNF391,
PPP1R35, SKA3, RMDN3, CPEB4, ANAPC10, SLC23A2, LOC644242, TAF2, TMBIM6, CD4, MRFAP1L1, SNHG10, CYP2U1, C11orf58, GAK, NCSTN, ZNF540, MAN2B2, SNRPD1, CIBAR1-DT, USP5, CLK1, SEPSECS, TRUB1, ZFP37,
LOC439994, RILPL2, ATP5PO, SPIN3, CCDC15, MTRF1, INTS4, ERMP1, COX7B, CTNNBIP1, DCTN6, SH2D3A, LOC100132781, KANK3, EIF2B1, STXBP3, EMSY, ZNF883, TAF1C, GSS, PDLIM2, ASB8, WIZ, MRPS10, DNA2,
EPHB3, TMEM187, GAA, PCSK4, MIR3978, LOC344595, GSDMA, TLDC2, KCNF1, TM4SF5, CLSTN1, FLCN, LOC100129858, ZNF143, FBF1, DENR, SEPTIN7, CHIC1, RNF4, UCP1, TIMM29, PDSS2, DLK2, RARS2, SLC35E4,
NOC4L, ZG16B, USP11, MTERF2, HARS2, LOC284798, BBLN, C5orf22, ARL1, PSMB5, KPRP, VPS33A, IL4I1, FSD1L, GGT6, TBL2, CLOCK, SCN3B, GSTM2, PCDHGB7, LRRC46, PACC1, FBXO6, MAPK1IP1L, CAT,
ARFGAP1, CASP8AP2, LRRFIP2, SP140L, GOLGB1, CHRM1, PAGR1, DCAKD, PLXNA4, DCTN5, MAST2, RABGEF1, TLR5, C1S, ADAT2, CPSF1, SWI5, ITGB5, BET1, LRWD1, CBR1, LOC100507055, PIK3R1, KRT16, TWSG1,
NDOR1, SLC71A2, TRPT1, ZNF599, RPAP3, UBAP1, HASPIN, COASY, CATSPER2P1, PAPOLB, SCAP, DDX41, TMCO1, NACA, PIGT, LOC388906, CYSTM1, TTBK2, IDE, SCNN1B, FADS6, CDIPT, RPL19, CLGN, LOC100132707,
PDSS1, CDC73, AZIN1, CCDC181, ZWILCH, PSMA6, NDUFB8, ACP3, DAZAP2, ZNF322, TMEM87B, CLASP2, SLC12A2-DT, APEX1, DSE, NRBP1, CDC50A, LOC100128822, SETD6, TEN1-CDK3, ATP5F1C, MIR663B, CLCA4, DCBLD1, BOLA3,
SMYD4, PCDHGA1, FARSA, GID8, MZT2A, NT5C2, LOC153469, SORBS1, SLAMF9, GPAT4, RBM42, TMEM185B, ARFGEF3, PRSS12, SC5D, TMED9, IQGAP1, SLC9A3-OT1, PHF14, POLRMT, TSEN2, BRCA2, CCT3, TCF7L1, DIRC1,
GTF3C5, IL6ST, UBN2, ALKBH4, TMEM121B, NDUFA13, POM121C, HMGCS2, LMBRD2, CCNA1, FYRD1, URM1, ERP44, LRRC8B, KRTAP1-1, CARD18, CCL2, KRT24, TMEM138, RNF34, PLRG1, CDC14B, ZNF177, CCNL2, YIPF2,
MCMBP, MRPS9, KRT6C, C5orf63, HMGCL, RAB40C, MIR4761, AKIRIN2, LINC01547, ZNF772, DHRS1, GNAO1, USP21, CSGALNACT2, ARHGEF19, LMAN1, PPP2R3A, SPRYD3, IL11RA, SETD1A, OLFML3, DLEC1, KIAA0319, PUM1, ZNF155,
FBXO24, APRT, ARFGEF2, PCYOX1, SPRR2F, HSPA6, ISG15, ANGEL1, TMEM220, NRG1, WASF1, CR1L, JPX, OPA3, FBXO10, NRDE2, DDIT4L, HPD, NEGR1, PFKFB2, RMRP, PCDHGB3, COX16, LOC100129387, HOMEZ,
DIS3, PCDH9, TMCO4, VPS35L, KRTAP10-6, RNF222, TSEN15, ANKDD1A, IL13RA1, TNIP2, PARVA, LOC100302640, ZNF385B, PSAP, CPAP, HSPA14, SLC12A5, CORO1B, HYCC2, OLAH, DYDC1, DPY30, TMEM39B, PRKCD, PALB2,
MRFAP1, PRKAA2, NUDT22, ZNF300P1, LOC338579, TTC39C, GCC2, MIR210, ABHD1, LTBP3, OGDH, NDUFB5, TMEM107, UGGT2, RETREG3, ATP8A1, C19orf44, ACAA2, GRAMD4, DERL1, BICRA, DIRAS2, RHBDD2, CDHR1, TRIAP1,
ZSCAN16, DRC11, LOC100422737, ZNF219, FCF1, AEN, CDK17, HAUS7, IBSP, ITPR1, HMGXB3, LINC00626, LRIF1, ADAM12, ZNF252P-AS1, AKAP9, VWA3B, TNFRSF8, SULT1A2, CNNM4, BBIP1, ZFAND2B, GPM6A, RPS10, LOC284023,
GJB5, SLIRP, TRIT1, FLVCR1, LOC387723, SYDE1, PLPBP, SCN9A, NCAPD3, SLC38A6, CRTC3, ARHGAP19, ATP5F1E, AKR1B1, COL6A1, SOD1, ACBD7, B3GNT4, LOC100505658, ZNF623, ITM2A, PEA15, RAD9A, LINC00526, NUPR1,
CORO2A, ADGB, COX7A1, ZSCAN12P1, ADGRF2P, LOC728024, ERCC6L, KIF1C, STX16, SLC5A6, YOD1, RMI2, NUDT19, C4orf51, HACL1, NIPSNAP1, MAP1S, BICDL3P, CSPG4, MANSC4, TEKT3, CARMIL1, THUMPD3, TEDC2, SAP30L,
CTNS, PLOD1, DLX6, QDPR, FBXO43, LRRC23, SRP72, UBLCP1, OLFML2A, OPA1, CHD8, BNIP3, OSBPL6, ZFYVE1, TMEM80, LOC100506963, ARL15, UBAP2, AP3S1, COQ9, HNRNPM, PNPT1, BLOC1S4, ZNF148, LOC253039,
TSPAN9, NDUFC2-KCTD14, MB, VAMP4, CHN1, ZNF729, RIOK2, PTPRC, ALX4, C1orf87, TMEM126A, CSTF1, IFI44, SHROOM4, WDR36, CHM, TOMM22, CECR2, NCRUPAR, LZTS3, TBC1D7, TRIM32, CRYBA1, MYO5B, MAK16,
NXNL2, SRP68, SYPL2, TMEM223, MYO1D, LOC646762, FES, ZNF12, COG2, HILPDA, KCNN2, CDK13, FAM32A, PODNL1, ACOT12, CWC25, NDUFC2, ZKSCAN8, DHDDS, GPR63, ZNF321P, GYS1, CCT5, MIS18A, FLAD1,
TLNRD1, AMIGO2, DNAJC1, DDX46, RAB5C, SPMIP8, DCAF11, PPP1CA, ZNF10, ACTR2, OVCA2, SHCBP1, TMEM106A, PCDHAC1, UMODL1, PRPF38B, SETDB1, CHKB, SNX12, SERPINB7, MAST1, TAF9, ENTR1, RUNDC1, SNRK,
B4GALNT1, RLN1, GLB1L, GLMP, SENP5, ELP5, TSEN34, SEC62, TJAP1, CDC6, LOC401588, PCDHA10, TM2D1, GNS, PRELID2, DNAJC8, TMEM255B, SNX2, ATP6V1D, ERGIC3, SYTL2, ORC6, TRAIP, LPCAT4, CBX4,
HDAC11, MTIF2, ITGA10, SNRNP48, SHISA5, ABCB7, LSM4, CD2BP2, ANKRD18DP, DCTN3, ADH4, NKX1-2, RPS15A, YWHAE, SEMA5B, MMAB, GM2A, MRPL49, BSCL2, SETD2, ZNF32, KIF24, AKAP7, STXBP2, ADK,
ATRIP, IPO4, CNN2, MRM3, BRD9, ZDHHC21, MRPL33, SGCG, LRRC71, TP53BP2, FBXO7, DNAH8, BMP5, TRNAU1AP, PLA2R1, C17orf75, MAP3K11, XRRA1, SP110, SEC22A, NFE2, HAUS5, LATS2, USP13, VPS8,
PCDHGA6, LOC100289255, TWF2, LLGL2, GTF3C1, AP1B1, DKK4, TSPAN17, LYPD3, SYNGAP1, TMEM203, CFH, PCDHGA3, LARS1, PCP4L1, PFDN2, ESPL1, UGT2B7, LOC100506023, LHX4, ZRANB2, GUSBP5, MRPL17, PHTF2, DDX47,
LYZ, SAMTOR, HIGD2A, LOC442421, ARAP2, MOB1A, NDUFB3, UBR1, PTPN2, LOC100131366, PRMT7, RTL8C, ZNF813, UPP2, UBE2D4, ARVCF, ACTL6A, SDF2, ARL6IP1, RNASET2, SLC11A1, WDR3, CNPY4, SNHG6, ZNF43,
ZNF35, IFI27L1, INKA1, POP7, NMUR1, SHBG, IL17RA, DDX12P, FNDC7, TIMP1, FAM163A, FMO5, SLC39A1, EMG1, SYN1, ZNF501, NIFK, CYB5R1, HAUS8, MED12L, ADGRG1, WDR77, CD99L2, TSPAN6, CDKL3,
EEF1DP3, PLEKHM1P1, TNIK, OLA1, ATP5PB, SLC16A5, ZNF518B, LRP6, TMEM184B, SLC52A3, HBS1L, ARPC1A, PECR, GPATCH11, TUSC2, AREL1, ABHD17C, NUP214, RDX, UBE2G2, MOCS3, MRPL20, CBX2, XPNPEP1, SLC38A9,
NR1H2, SPRY3, HPSE, C6orf52, CKMT2, ZNF763, SNAPIN, TSPYL5, PCDHGA4, C11orf52, TTC27, STX12, IL10RA, ZNF582, NDUFA2, PRKCQ, E2F6, ZNF629, LHX9, RANBP10, FASTKD2, FGF23, CYTH4, MTERF4, GPALPP1,
SEPTIN7P9, ZNF614, RAB25, TEAD3, SNX30, DMRTA2, CHD6, WDR48, DPCD, ARMC7, UNC79, GPRC5C, HPS3, DHX34, DDX21, ZNF577, VTI1A, PFKFB4, NIT1, PSG1, GJA4, RFC4, SGCB, MCOLN1, GPATCH2L,
SCGN, CTH, TOMM20, ZBBX, KCTD21, KIAA0232, P4HA3, RPIA, LAMB2, LOC442497, RANBP1, TRHDE, RAB14, PUM3, PSME1, CTXN2, DNAJC22, RGS7BP, DYNC2I2, KDSR, SNX24, MAP3K7, PARS2, CCDC102A, FNBP1L,
ANXA6, ZNF776, USP46, DRAM2, ZNF875, METTL21A, LOC100130987, BORCS8, ARMC9, UBE2K, C20orf96, EDN2, CCNT1, SSRP1, ZNF519, FLVCR1-DT, CHCHD5, L2HGDH, SPATA24, NKX2-2, MARCHF5, MRPS7, NRBF2, ULBP3, VPS11,
TUBD1, IRAK3, H2BC10, ENSA, LAMTOR4, ZNF429, MRPS12, BPNT1, SPRING1, KCNG1, BEX3, KCTD5, SDHAF3, LOC643733, GRIA3, RBP7, CXorf38, WDSUB1, SEPTIN7P2, IQCC, ANO6, VAC14, ZMYM5, ISM2, FRK,
GPRASP3, ZNF202, TRMT61B, TSR2, HECTD4, RSRP1, RPGR, VPS25, GAS2, SEC14L1, SH2D4A, CGRRF1, ACACA, FAXDC2, CFL2, ARRB1, MEIS1, ZNF774, GSTM4, TMEM8B, CTSL, SCRN2, VPS51, ACKR4, FSIP1,
RSF1, INKA2, COMMD4, NCKAP1, SART1, CAPN10, OSBPL1A, ATM, ZNF568, GOLGA8A, OAS1, SARNP, SUPT5H, C1GALT1C1, MON1A, MPV17L2, WNT10A, NDUFV3, PTP4A1, TRIM24, SERHL2, DMGDH, FH, MYO5A, EP300,
FAM89B, IHO1, PLEKHA8P1, SLC25A12, COX4I1, NFRKB, TMEM25, PRDX2, GBA1LP, SLC9B1, LOC100128252, SKAP2, C1orf35, AARSD1, LPAR3, GAS7, BOD1L1, SENP6, LOC100505549, CHCHD1, ST6GALNAC3, SH3PXD2B, YIPF6, STX16-NPEPL1, PCNT,
H2BC8, RPS9, CMPK2, NCKIPSD, DDO, LOC389493, WASHC2A, TMEM108, CFAP161, CCDC34, C7orf25, EDEM2, SGSH, TMED10, ZNF264, DACH2, DELE1, PLOD3, ABCC3, TMCC1, LPAR2, LINC02913, MDH2, LRRC55, CFAP126,
CEP83, RTCA, AGTR1, FSD2, MYO1B, EIF3L, BRD3OS, CXXC5, CCDC169-SOHLH2, LOC100289561, ARFIP2, PIP5K1A, SPR, CNGA4, GBGT1, NAA38, AGPAT5, PDXP, FAM218A, ANXA7, LDHD, MYO6, HPS6, TAF6L, ATP2C2,
PGS1, SCG3, LYRM7, ATG2B, JPH1, ZNF670-ZNF695, HCG11, MRPL37, LOC100505483, LAMB4, CYFIP2, RBM34, NAA60, UBTD2, ZNF691, MICOS10-NBL1, GGACT, RSAD2, YBEY, NPC2, APH1B, LOC645166, PATJ, RBL2, TMEM117,
KREMEN1, STX2, CELSR2, METTL24, POLR1C, BCL2L13, MIR4651, GYG1, KIAA0513, CYP2S1, JAZF1, DOLK, FOXRED2, ZNF75A, GLRA3, GCHFR, YEATS4, C19orf25, ZNF674, CPSF2, FAM25A, CUX1, METTL17, ZNF221, SLC38A4,
LRPAP1, ERBIN, FNIP1, AQP10, MATN3, ADCY6, BLM, C9orf152, RAB33A, PRPF31, RND1, MLX, LOC387647, EXTL3, LOC100272217, LOC283683, CAPNS2, ZNRF1, ASNSD1, STK25, SEMA4F, GABARAP, PDXDC1, SNRNP27, COX17,
HDGF, TSPYL1, PSMD6, WDR55, MTRR, QPCTL, ZNF528, PMFBP1, FLT3, PLAAT5, PHETA1, CBLB, H2AC21, MMP13, GTPBP1, ZNF696, PRORSD1P, TMEM67, PAFAH2, LOC100131347, FGF19, TPRG1, PRPF3, LSM14A, OMD,
GRIN3A, AFMID, PDXDC2P, NPM3, AFG3L1P, TPCN2, BCRP2, COL22A1, RNF121, WDHD1, DHX37, LINC01530, PPP2R3C, SDCBP2, LOC283299, BTN2A3P, ASXL3, REXO4, WWOX, ZBTB17, RCHY1, SLC19A3, FAM241B, LINC00954, ZSCAN2,
GCDH, PCSK6, TMA16, ZNF197, AARS2, LHFPL3, TSPAN33, AKR1C3, LNX2, PFDN1, LOC646626, MTF2, ACADVL, IL12RB1, LOC254128, OVOL1, ZNF71, INO80B, LOC100505826, GLIPR1, PLAGL2, NME1, UBR4, TBL3, VMA22,
KCNS1, EXOC5, PSMC6, PIGY, AGO4, ASH2L, CHI3L1, TRA2A, CCDC63, LOC100506083, EXOC3-AS1, ANAPC2, PRDX3, SF3A1, STYXL1, PEG10, ELOF1, MPLKIP, MBTPS1, BMPR2, CREG1, ADO, SERINC1, SLC6A11, USP2,
IFI27L2, CASTOR1, TMC5, BACE1, CCDC28A, LAMA2, MTMR14, YLPM1, TBXA2R, C1orf210, ID1, MPP2, BABAM1, NELFA, SLC24A3, PRPF8, SCRN3, CDC5L, SMIM43, LOC100289361, ERBB2, TMEM209, KIAA1191, EXOSC7, IPPK,
ALOX12B, CFAP298, POLD3, PIH1D2, CRYBB2P1, ADAMTS16, KDF1, CIAO1, VPS26C, POP4, KCNK2, ARAP1, SPCS2, G3BP2, PACSIN1, GNPTAB, MIEN1, UBE3A, RRP7A, PGBD1, UTP20, VCPIP1, EPG5, C3orf62, SLC9A7,
DUS2, KLHL20, SLC46A1, YAE1, PCDHA13, MIR4787, ATP6V1C1, GOLGA8B, DECR2, DAND5, LOC154872, RRP7BP, MSX2P1, TOMM7, PHKB, CD40, AKR7A2, ZCCHC17, AGO3, PTRH1, SLC38A11, TIMM8B, FBXL14, FRMD6-AS1, EBLN3P,
DGAT2, PLA2G12A, TIGD7, ZNF260, WRNIP1, SH2B1, IP6K1, ARID1B, INO80B-WBP1, EXOSC3, TOX, COG4, BARX2, FIG4, RFX3, TIFA, ZNF169, LOC100499484, ZNF592, TMEM234, MBD3, CCT6A2P, PCLAF, XXYLT1, RABL2B,
ACBD6, LOC257358, PNMA8B, BICC1, CDH10, C1QL4, RPS24, PNKD, ZNF470, SPTY2D1, METTL16, RBMX2, VDAC3, SNX16, PRECSIT, THADA, B4GALT5, NUP43, HSF2, PLLP, ACP2, LOC729013, NUTM1, FAAP20, ZNF677,
CDKL5, TRIM61, MIR935, RFK, DISP3, TBX1, NUDC, SV2A, AMIGO1, GATC, TUBGCP3, FAM201A, ZNF23, TMX3, MRPS18A, PPIL3, XPC, CD8A, BNIP2, RGS9, CSRP2, LIPH, CPLANE2, NAALAD2, RYBP,
GSDMC, SH2D2A, BMF, GFRA2, EAPP, ZNF273, LOC100506804, CASP3, HDAC5, RERG, ZMAT3, CIB1, EFCAB12, MRPS27, VPS37C, DGKG, CERS4, KLHDC3, SRSF7, FAM13A, IGFBPL1, SPATA7, FLOT2, PIK3C3, CHERP,
EMC8, PLIN2, IMP3, PRDX4, DSTN, SPAST, TUBE1, FANCM, NAT9, EMP3, SYNC, AMD1, GGCX, RGS22, P2RY6, C3orf70, REEP1, VRK3, AKAP8L, PSMB7, ZNF57, CSF1R, PAGE2, CDCA5, BRF1,
LOC152742, TMEM14A, POR, NME1-NME2, C11ORF48, GLRX, GOLPH3L, BCCIP, IQGAP2, UQCC2, POP1, RTCB, TMED3, CHUK, LOC100652759, LSG1, ZNF205, BPHL, TSG101, CIMAP3, TEPSIN, ILK, LOC728392, IYD, GLG1,
WDR93, CLU, WDR73, OSGEP, VPS16, KIRREL2, CARD8-AS1, PLA2G15, SMIM20, LIAT1, UBR7, FBXO45, ABCC4, POLR2J3, CMTM4, TRMT5, TCEA3, TNK1, FLJ43390, ASF1A, ASTE1, C6orf89, SENP7, CCDC169, CCDC159,
TCOF1, FAM174B, APTX, KRABD1, LYRM2, LOC729506, HOXB7, DSTYK, FBXO42, SMAD9, RUNX2, ZSCAN18, BDP1, PMM2, LMAN2L, FUBP3, ARHGAP19-SLIT1, COPS7B, STRIP1, NAT10, METTL27, PDCL3, RAPGEF5, NLN, ZFTA,
ANGPTL2, RNF123, SCARNA2, GATD3, ZMYM1, CYB561D2, LPCAT1, FN3KRP, CRYGN, ELMOD3, TOP6BL, SLC26A11, ITGB1BP1, MEX3A, NCOA3, OTUD6B, MIR203A, G2E3, WDR20, VAPB, USP32, CDH9, CEP72, SOCS4, PSMC1,
ARIH1, FBN1, YPEL3, TTC4, SSNA1, UBB, MRTO4, ZNF529, ANKRD52, AP5B1, CARS1, TDP2, SFI1, ULBP2, LINC00466, TAKR, DDA1, LRCH3, SOD3, MEOX2, TTC7A, GFM2, EEPD1
